PMC3213224__F3
Homo sapiens, Harmonizome dataset PFOCR Pathway Figure Associations 2023

Possible mechanism of reciprocal enhancement between innate and adaptive immunity, through NF-kB and STAT-1/IRF-1 pathway (Pathway Figure Optical Character Recognition, )

Study: PMC3213224
Link: https://pfocr.wikipathways.org/figures/PMC3213224__F3.html
Set type: pathway

Genes (7):
- CCL5 (C-C motif chemokine ligand 5)
- CCR5 (C-C motif chemokine receptor 5)
- CXCL10 (C-X-C motif chemokine ligand 10)
- CXCL9 (C-X-C motif chemokine ligand 9)
- CXCR3 (C-X-C motif chemokine receptor 3)
- IRF1 (interferon regulatory factor 1)
- STAT1 (signal transducer and activator of transcription 1)
